Gene set: PMC6567456-13287 2019 1293 MOESM6 ESM.xls-DOWN-SYMBOL
Species: Homo sapiens
Database: Enrichr library Rummagene signatures
Study: PMC6567456
Set type: gene sets mined from supplementary tables of open-access papers
Resource: https://rummagene.com/

Labelled down (12):
ACSM3, COL24A1, DPEP2, GNS, HENMT1, HOXA9, HTATIP2, MAP3K7CL, PADI4, STAT4, TESPA1, TP53INP1
